LSM2
Homo sapiens, Harmonizome dataset Pathway Commons Protein-Protein Interactions

LSM2 homolog, U6 small nuclear RNA associated (S. cerevisiae). This gene encodes a member of the LSm family of RNA-binding proteins. LSm proteins form stable heteromers that bind specifically to the 3'-terminal oligo(U) tract of U6 snRNA and may play a role in pre-mRNA splicing by mediating U4/U6 snRNP formation. Pseudogenes of this gene are located on the short arm of chromosomes 6 and 19. [provided by RefSeq, Nov 2011] (NCBI Entrez Gene Database, 57819)

Link: http://www.ncbi.nlm.nih.gov/gene/57819
Set type: interacting protein
Association: protein-protein associations from low-throughput or high-throughput protein-protein interaction data
Measurement: association by data aggregation

Genes (1205):
A1CF, ABCF1, ABL1, ABT1, ACACA, ACADM, ACLY, ACOX1, ACTA2, ACTB, ACTBL2, ACTN1, ACTR1A, ADD1, ADD3, ADSL, AGL, AGO1, AGO2, AHCY, AHNAK, AIFM1, AIMP1, AIMP2, AKAP7,
ALB, ALDH2, ALDH3A2, ALDH9A1, ALDOA, ALDOC, ALKBH2, ALKBH5, ALYREF, AMPD1, ANAPC10, ANK2, ANXA1, ANXA2, ANXA4, ANXA7, AP3B1, API5, APOBEC3B, APTX, AQR, ARCN1, ARF1, ARG1, ARHGEF2,
ARID3A, ARID3B, ARL1, ARL8B, ASCC3, ASF1A, ASH2L, ASPH, ATAD3A, ATF2, ATG3, ATG4B, ATG7, ATIC, ATP1A2, ATP5F1A, ATP5F1B, ATP5F1C, ATP5F1D, ATP5MG, ATP5PB, ATP5PO, ATXN2L, AUH, BACH1,
BAG4, BCAS2, BCKDHA, BCL7C, BCLAF1, BET1, BRIX1, BUB3, BUD23, BUD31, BYSL, C18orf32, C19orf53, C1orf35, C1QBP, C8orf33, CAD, CALD1, CALML3, CALML5, CALR, CAMK2G, CAMSAP3, CANX, CAPRIN1,
CAPZB, CARM1, CAT, CAVIN1, CBR3, CBS, CCAR1, CCDC59, CCDC88C, CCT2, CCT3, CCT4, CCT8, CDC23, CDC42, CDC5L, CDK2, CDK4, CELF1, CELF2, CENPV, CEP55, CFAP410, CFL1, CHAF1A,
CHCHD1, CHD3, CHD4, CIRBP, CKAP4, CKAP5, CKB, CLASP1, CLIC1, CLNS1A, CLTC, CLTCL1, CMAS, CMSS1, CMYA5, CNBP, CNN3, CNOT12, CNP, COA5, COA6, COBLL1, COL17A1, COL1A1, COLGALT1,
COX5B, COXFA4, CPSF1, CPSF2, CPSF3, CPSF6, CPSF7, CPT1A, CRKL, CRMP1, CRYBG1, CRYZ, CSDE1, CSE1L, CSTB, CSTF1, CSTF2, CSTF3, CTNND1, CTPS1, CTSA, CTSD, CUL2, CUL3, CWF19L1,
CYP2C8, CYP4Z2P, DAP3, DARS1, DARS2, DAZAP1, DBR1, DCD, DCP1A, DCP1B, DCP2, DDB1, DDB2, DDOST, DDX1, DDX17, DDX18, DDX20, DDX21, DDX23, DDX24, DDX27, DDX39B, DDX3X, DDX3Y,
DDX42, DDX46, DDX47, DDX5, DDX50, DDX54, DDX55, DDX56, DDX6, DECR1, DECR2, DES, DGAT2L7P, DHRS2, DHX15, DHX16, DHX30, DHX37, DHX38, DHX57, DHX8, DHX9, DIS3, DIS3L2, DKC1,
DLAT, DLD, DNAAF4, DNAH1, DNAJA1, DNAJA2, DNAJB1, DNAJC10, DNAJC9, DOK1, DPY30, DRG1, DSC2, DSG1, DSP, DTYMK, DUS3L, DUT, DYNLL2, ECH1, EDC3, EDC4, EEF1A1, EEF1A2, EEF1B2,
EEF1E1, EEF1G, EEF2, EFTUD2, EHHADH, EIF2AK2, EIF2S1, EIF2S2, EIF2S3, EIF3A, EIF3B, EIF3C, EIF3D, EIF3E, EIF3F, EIF3G, EIF3H, EIF3I, EIF3K, EIF3L, EIF3M, EIF4A1, EIF4B, EIF4E2, EIF4G1,
EIF4H, EIF5A, EIF5A2, EIF6, ELAVL1, EMD, EMG1, EML4, ENO1, ENO2, EPB41L1, EPB41L2, EPDR1, EPPK1, EPRS1, ERG28, ERH, ERI1, ESF1, ESRP2, ESS2, EWSR1, EXOSC1, EXOSC10, EXOSC2,
EXOSC4, EXOSC5, EXOSC6, EXOSC7, EXOSC9, EZR, F7, FABP4, FAM91A1, FASN, FASTKD2, FAU, FBL, FEN1, FGFBP1, FHOD1, FIP1L1, FIS1, FLCN, FLG2, FLNA, FLNB, FLYWCH1, FMR1, FN1,
FNIP1, FOXK1, FRG1, FTSJ3, FUBP1, FUBP3, FUS, FXR1, G3BP1, G3BP2, GABARAP, GABARAPL1, GABARAPL2, GAPDH, GAR1, GART, GATAD2A, GBP2, GCN1, GEMIN2, GEMIN5, GFAP, GIPC1, GLA, GMPPA,
GNL3, GNL3L, GPC4, GPC6, GPHN, GPKOW, GRB7, GRSF1, GRWD1, GSN, GSTP1, GTF2B, GTF2E1, GTF2E2, GTF2I, GTPBP1, GTPBP10, GTSE1, GUF1, GVINP1, GYG1, GYS1, H1-0, H1-10, H1-2,
H1-3, H1-4, H1-5, H2AC4, H2AZ2, H2BC13, H2BC21, H3-3A, H4C6, HACD3, HADHA, HADHB, HARS1, HARS2, HAT1, HDLBP, HEXIM1, HEXIM2, HEY1, HIKESHI, HKDC1, HLA-B, HMGA1, HMGA2, HMGB1,
HMGB2, HMGB3, HMMR, HNF4A, HNRNPA0, HNRNPA1, HNRNPA2B1, HNRNPA3, HNRNPAB, HNRNPC, HNRNPD, HNRNPDL, HNRNPF, HNRNPH1, HNRNPH2, HNRNPH3, HNRNPK, HNRNPL, HNRNPLL, HNRNPM, HNRNPR, HNRNPU, HNRNPUL1, HNRNPUL2, HOXA9,
HOXB9, HOXC8, HOXC9, HP1BP3, HPRT1, HPSE, HSD17B10, HSD17B4, HSDL2, HSP90AA1, HSP90AA2P, HSP90AB1, HSP90B1, HSPA1B, HSPA1L, HSPA4, HSPA5, HSPA6, HSPA7, HSPA8, HSPA9, HSPB1, HSPD1, HSPE1, HSPH1,
HTATSF1, IARS1, IER3IP1, IFI16, IGF2BP1, IGF2BP2, IGF2BP3, IGHG2, IGHM, IGKV1-5, IK, ILF2, ILF3, IMP3, IMPDH2, IPO5, IQGAP1, ISY1, JUP, KARS1, KBTBD6, KCNAB1, KCNAB2, KCNH2, KCTD12,
KDM5B, KEAP1, KHDRBS1, KHSRP, KIFC1, KLF16, KPNA2, KPNB1, KRT1, KRT10, KRT13, KRT14, KRT16, KRT17, KRT2, KRT24, KRT3, KRT31, KRT33B, KRT34, KRT4, KRT5, KRT6A, KRT6B, KRT6C,
KRT71, KRT75, KRT76, KRT77, KRT81, KRT82, KRT85, KRT9, KYAT3, LAD1, LARP1, LARP4, LARP4B, LARS1, LDHA, LDHB, LENG1, LETM2, LGALS3BP, LGALS7B, LGMN, LIG3, LIN28B, LIN7C, LLGL1,
LMNA, LONP1, LRPPRC, LRRC15, LRRC47, LRRC59, LSG1, LSM1, LSM14A, LSM14B, LSM3, LSM4, LSM5, LSM6, LSM7, LUC7L, LUC7L2, LUC7L3, LYAR, LYZ, MAP1S, MAP4, MAP4K4, MAP7D2, MARCKS,
MARCKSL1, MARK2, MARS1, MATR3, MAZ, MCM3, MCM5, MDH2, MED1, MED30, MED8, MEPCE, METTL1, METTL16, METTL17, MGME1, MICU1, MIF, MKI67, MOGS, MORF4L2, MOV10, MPG, MPHOSPH10, MPO,
MPP2, MRM1, MRPL11, MRPL22, MRPL40, MRPL48, MRPS11, MRPS12, MRPS14, MRPS18B, MRPS18C, MRPS2, MRPS23, MRPS27, MRPS28, MRPS31, MRPS34, MRPS35, MRPS9, MSANTD4, MSH2, MSH3, MSH6, MSI2, MSX1,
MTDH, MTHFD1, MTHFD1L, MTREX, MYBBP1A, MYH10, MYH2, MYH4, MYH9, MYL12A, MYL6, MZT2B, N4BP2L2, NAA38, NACA, NAP1L1, NARS1, NARS2, NBR1, NCOA7, NCOR1, NEDD4, NEFM, NEK9, NELFB,
NELFE, NFATC2IP, NIF3L1, NIP7, NIPSNAP1, NIPSNAP2, NKRF, NME1, NME2, NME4, NMT1, NOA1, NOB1, NOC4L, NOLC1, NONO, NOP14, NOP16, NOP2, NOP53, NOP56, NOP9, NPLOC4, NPM1, NRF1,
NSMAF, NSRP1, NSUN2, NSUN4, NUCLEOLIN, NUDT1, NUDT16, NUDT16L1, NUDT21, NUFIP2, NUP155, NUP210, NUP214, NUP50, NUP88, NUSAP1, NXF1, PABPC1, PABPC4, PABPN1, PAICS, PARP1, PATL1, PATZ1, PBXIP1,
PCBD1, PCBP1, PCBP2, PDCD6, PDCD7, PDF, PDHB, PDIA3, PDIA6, PDXK, PECR, PEG10, PEG3, PES1, PFDN1, PFDN4, PFDN5, PFDN6, PFN1, PFN2, PGAM2, PGD, PGK1, PHB1, PHGDH,
PIP, PIP4K2A, PKM, PKP1, PKP3, PLEC, PLK1, PLOD1, PLOD3, PLRG1, PLS3, PNKP, PNN, PNO1, POF1B, POFUT2, POLB, POLD1, POLD2, POLD3, POLDIP3, POLG, POLR1A, POLR1C, POLR2A,
POLR2B, POLR2C, POLR2E, POLR2H, POLR2I, POLR3A, POLR3B, POLR3C, POLR3E, POLR3F, POLRMT, POP4, POP5, PPA1, PPIA, PPIH, PPIL1, PPIL4, PPP1CA, PPP1CC, PPP1R10, PPP2CA, PPP2R1A, PPP2R2B, PRC1,
PRCC, PRDX1, PRDX2, PRDX3, PRDX4, PRDX6, PRH2, PRKAA1, PRKAG1, PRKCI, PRKCZ, PRKDC, PRMT1, PRMT5, PRP4K, PRPF19, PRPF3, PRPF31, PRPF38B, PRPF39, PRPF4, PRPF6, PRPF8, PRPH, PRRC2A,
PRRC2C, PSIP1, PSMA6, PSMB1, PSMB2, PSMB5, PSMC3, PSMC4, PSMD11, PSME3, PSPC1, PTBP1, PTBP3, PTCD1, PTCD3, PUF60, PUS1, PUS7, PUS7L, PWP1, PYROXD1, QARS, QKI, QPCT, RAB10,
RAB15, RAB1A, RAB1B, RAB23, RAB33B, RAB39A, RAB3GAP2, RAB7A, RAB8B, RABAC1, RAC3, RAE1, RALA, RAMAC, RAN, RANBP2, RANBP6, RARS1, RARS2, RASAL3, RAVER1, RBBP4, RBBP6, RBFOX2, RBM10,
RBM12, RBM14, RBM15, RBM19, RBM22, RBM26, RBM27, RBM28, RBM3, RBM34, RBM39, RBM42, RBM8A, RBMX, RBMXL2, RCBTB1, RCC2, RCN2, RDX, RECQL, RER1, RFC1, RFC2, RFC3, RFC4,
RFC5, RMP64, RNASEH1, RNF40, RNH1, RNMT, RNPC3, RO60, RPA1, RPF2, RPL10, RPL10A, RPL10L, RPL11, RPL12, RPL13, RPL13A, RPL14, RPL15, RPL17, RPL18, RPL18A, RPL19, RPL21, RPL22,
RPL23, RPL23A, RPL24, RPL26, RPL26L1, RPL27, RPL27A, RPL28, RPL3, RPL30, RPL31, RPL32, RPL35, RPL35A, RPL36, RPL36A, RPL37, RPL37A, RPL38, RPL4, RPL5, RPL6, RPL7A, RPL7L1, RPL8,
RPLP0, RPLP1, RPLP2, RPN1, RPP30, RPP38, RPRD1A, RPS10, RPS11, RPS12, RPS13, RPS14, RPS15A, RPS16, RPS17, RPS18, RPS19, RPS19BP1, RPS2, RPS20, RPS23, RPS24, RPS25, RPS26, RPS27,
RPS28, RPS29, RPS3, RPS3A, RPS4X, RPS4Y1, RPS4Y2, RPS5, RPS6, RPS7, RPS8, RPS9, RPTN, RPUSD2, RRP1, RRP12, RRP15, RRS1, RSL1D1, RSRC1, RTCA, RTCB, RTRAF, RUVBL1, RUVBL2,
RXRB, S100A10, S100A11, S100A16, S100A8, S100A9, SACK1D, SAFB2, SAMHD1, SART1, SART3, SCAF11, SDAD1, SDHA, SDHB, SEC16A, SEC23A, SEC23B, SEC24A, SEC24B, SEC24C, SELENBP1, SEPTIN2, SEPTIN9, SERBP1,
SERPINB13, SERPINB2, SERPINB3, SERPINB4, SERPINE1, SF1, SF3A1, SF3A2, SF3A3, SF3B1, SF3B2, SF3B3, SF3B4, SF3B5, SFN, SFPQ, SGPL1, SHMT2, SKA3, SLC1A3, SLC25A3, SLC25A5, SLC25A6, SLIRP, SLK,
SMARCA5, SMARCAL1, SMARCB1, SMARCC1, SMN2, SMU1, SMURF2, SNAP29, SND1, SNRNP200, SNRNP27, SNRNP35, SNRNP40, SNRNP70, SNRPA, SNRPA1, SNRPB, SNRPB2, SNRPC, SNRPD1, SNRPD2, SNRPD3, SNRPE, SNRPG, SNX3,
SOX15, SOX2, SPATS2L, SPTAN1, SPTBN1, SQSTM1, SRBD1, SREK1, SRI, SRP14, SRP19, SRP9, SRPRB, SRRM2, SRRT, SRSF1, SRSF10, SRSF11, SRSF2, SRSF3, SRSF4, SRSF5, SRSF6, SRSF7, SRSF9,
SSB, SSBP1, SSR4, SSRP1, STAU1, STBD1, STRAP, STRBP, SUB1, SUMO2, SUPT16H, SUPT4H1, SUPT5H, SYMPK, SYNCRIP, SYNE1, TAF15, TAGLN2, TARDBP, TARS2, TBC1D15, TBC1D2B, TBL2, TCP1, TEFM,
TENM3, TERF2, TEX10, TF, TFAM, TFB2M, TFCP2, TFG, TFPI, TGM1, THAP11, THOC2, THOC6, THRAP3, THUMPD1, TIA1, TIAL1, TIMM44, TIMM50, TJP1, TJP2, TMED10, TMEM160, TMEM214, TMPO,
TNPO1, TNPO2, TNRC6B, TNRC6C, TOP1, TOPBP1, TOX4, TP53, TPI1, TRA2A, TRA2B, TRAP1, TRIM21, TRIM25, TRIM28, TRIM29, TRIM33, TRIM56, TRIP11, TRMT112, TRMT2A, TRMT6, TRMT61A, TRMT61B, TSLIG2,
TSLIG3A, TSLIG3B, TSLIG3C, TSN, TSR1, TSR2, TUBA1A, TUBA1C, TUBA4A, TUBB, TUBB1, TUBB2A, TUBB4B, TUFM, TUT1, TXN, TXNL4A, U2AF1, U2AF2, U2SURP, UBA52, UBAP2L, UBC, UHRF1, UNC80,
UPF1, UPF2, USP10, USP15, USP39, USP4, USP7, VAT1, VBP1, VDAC2, VIM, VSIG8, VTN, WBP2, WDFY3, WDR11, WDR41, WDR45B, WDR48, WDR77, XAB2, XPO1, XPO5, XRCC1, XRCC5,
XRCC6, XRN1, XRN2, YAE1, YARS2, YBX1, YBX3, YIPF1, YKT6, YTHDC2, YTHDF2, YTHDF3, YWHAB, YWHAE, YWHAQ, YWHAZ, ZBTB16, ZC2HC1A, ZC3H15, ZC3H4, ZC3HAV1, ZC3HAV1L, ZCCHC8, ZFP91, ZMAT5,
ZNF408, ZNF510, ZNF768, ZNF787, ZRANB2
